# Townes-Brocks syndrome

Organism: Homo sapiens
Source: Enrichr library Rare Diseases GeneRIF ARCHS4 Predictions
Set type: genes associated with a disease
Resource: https://www.ncbi.nlm.nih.gov/gene/about-generif

Genes (200):
LDHB ZNF738 SLC16A1 PLA2G3 DPPA4 PAWR SNRPD1 RP11-277E18.2 ENAH H2AZ1 MID1 NANOGP8 SLC39A10 RAN CBX2 CBX5 NUDT15 PPAT JADE1 NPM1 IGF2BP1 PAICS TRIM71 ANOS1 SALL4
XRCC5 APELA LSM12 LIN28B IDH1 MYH10 ZSCAN10 HNRNPA1 NLGN4X AK4 TMEM97 CHEK1 HHLA1 RRAS2 ZNF462 MFAP2 SRSF3 HDAC2 ACVR2B VSIG10 FANCD2 ZIC2 LARP7 KNOP1 CA14
TERF1 SMARCC1 CACHD1 ZNF732 SKIL KLHL23 GULP1 FZD7 TCF7L1 GPC4 BEX3 ACAT2 HMGB3 ZNF281 SNRPN PRDM14 L1TD1 PSIP1 BEND3 LOC102724560 POU5F1 SALL3 GLI2 MRPL42 TGIF1
RP11-240B13.2 LRRN1 CCNG1 SMO CLDN6 VANGL2 LRAT RBPMS2 DEPDC1B BCAT1 CRIPTO3 MSH2 SEMA6A NASP PODXL ZNF826P PSAT1 SINHCAF LRRK1 TRIM24 DNMT3A MIS18A SNRPF SFRP2 SLC7A3
ZNF93 NANOG HSP90AB1 ARMCX2 EPHA1 QSER1 TENT5B TRIML2 VRTN POLR3G SFRP1 DNMT3B TSPAN6 MORF4L1 PIMREG FKBP3 MAD2L1 UGP2 PSMB5 ADAMTS19 CHD7 ZIC3 GABRB3 RASL11B NAE1
LIN28A MEST ZIC5 DHX33 SALL1 GLB1L3 ALDH7A1 RCOR2 SEPHS1 SET ZNF423 MTA3 USP44 RND2 TEAD2 HNRNPA2B1 KPNA2 CNMD HELLS C13orf42 SALL2 FBN3 GMNN FOXD3 EIF4E
CTBP2 RPL39L G3BP1 NAP1L1 CRIPTO ADGRL2 GLDC NKX1-2 CYP2S1 GINS1 GINS2 CXADR HIP1 AIF1L SOX2 PHC1 GJC1 TET1 WDHD1 FRAS1 IGF2BP3 MAD2L2 NLN HMGB1 GPR176
SUMO2 HAUS1 IL17RD SSB PHC1P1 MDK NR6A1 ZFP42 CECR2 ADH5 ARID3B ANKRD18CP C18orf54 FGFR1 TMEM98 DCAF13 CSRP2 VASH2 JARID2 ABHD12B TGIF2 AASS PTBP2 ZNF121 CD24
